ribosomal small subunit assembly
Dictyostelium discoideum, Gene Ontology annotations

The aggregation, arrangement and bonding together of constituent RNAs and proteins to form the small ribosomal subunit.

Identifier: GO:0000028
Parent terms: is a protein-RNA complex assembly; part of ribosome assembly; part of ribosomal small subunit biogenesis
Child terms with annotated genes: cytosolic small ribosomal subunit assembly (1)
Aspect: biological process
Evidence codes: IBA biological aspect of ancestor; IEA electronic annotation; ISS sequence or structural similarity

Genes annotated directly (2):
- rps19 (40S ribosomal protein S19): acts upstream of or within, ISS
- rpsA (40S ribosomal protein SA): involved in, IBA; IEA

Genes annotated directly: involved in, IBA (5):
- DDB_G0269830 (hypothetical protein)
- DDB_G0288609 (hypothetical protein)
- pwp2 (WD40 repeat-containing protein)
- rps14 (40S ribosomal protein S14)
- rps28 (40S ribosomal protein S28)

Further genes annotated to more specific terms (1):
- esf2 (RNA-binding region RNP-1 domain-containing protein)
